GO term: histone H3K79 trimethyltransferase activity
Species: Saccharomyces cerevisiae S288C
Database: Gene Ontology annotations
Description: Catalysis of the reaction: L-lysyl79-[histone H3] + 3 S-adenosyl-L-methionine = 3 H+ + N6,N6,N6-trimethyl-L-lysyl79-[histone H3] + 3 S-adenosyl-L-homocysteine. This reaction is the successive addition of up to three methyl group to the lysine residue at position 79 of the histone H3 protein, producing H3K79me3.
Identifier: GO:0140956
Synonyms: histone H3K79 trimethylase activity; histone lysine N-trimethyltransferase activity (H3-K79 specific); histone trimethylase activity (H3-K79 specific); histone trimethyltransferase activity (H3-K79 specific); histone-H3K79 trimethyltransferase activity
Parent terms: is a histone H3K79 methyltransferase activity
Aspect: molecular function
Evidence codes: IEA electronic annotation

Genes annotated directly (1):
- DOT1 (histone methyltransferase DOT1): enables, IEA
